Organism: Homo sapiens
Source: miEAA, GO Annotations indirect mature

microRNAs (143):
hsa-miR-548am-3p, hsa-miR-29a-3p, hsa-miR-4485-5p, hsa-miR-3689c, hsa-miR-4279, hsa-miR-1976, hsa-miR-619-5p, hsa-miR-936, hsa-miR-4294, hsa-miR-532-3p, hsa-miR-455-3p, hsa-miR-3663-5p, hsa-miR-4638-5p, hsa-miR-6779-5p, hsa-miR-548x-3p, hsa-miR-4662b, hsa-miR-129-5p, hsa-miR-15a-3p, hsa-miR-4722-3p, hsa-miR-504-5p, hsa-miR-664a-5p, hsa-miR-548ah-3p, hsa-miR-4635, hsa-miR-4781-3p, hsa-miR-4308,
hsa-miR-4728-5p, hsa-miR-1228-3p, hsa-miR-125a-3p, hsa-miR-7851-3p, hsa-miR-548aq-3p, hsa-miR-6807-5p, hsa-miR-6832-5p, hsa-miR-4494, hsa-miR-6814-5p, hsa-miR-6811-5p, hsa-miR-3662, hsa-miR-4254, hsa-miR-197-3p, hsa-miR-340-3p, hsa-miR-6506-5p, hsa-miR-30b-3p, hsa-miR-3689a-3p, hsa-miR-4463, hsa-miR-6778-3p, hsa-miR-193b-5p, hsa-miR-548ae-3p, hsa-miR-4426, hsa-miR-150-5p, hsa-miR-650, hsa-miR-4650-5p,
hsa-miR-4257, hsa-miR-5089-5p, hsa-miR-502-3p, hsa-miR-3149, hsa-miR-4713-5p, hsa-miR-640, hsa-miR-6741-3p, hsa-miR-6727-3p, hsa-miR-6890-5p, hsa-miR-6789-3p, hsa-miR-377-5p, hsa-miR-6856-5p, hsa-miR-558, hsa-miR-649, hsa-miR-3612, hsa-miR-378a-5p, hsa-miR-4647, hsa-miR-149-3p, hsa-miR-25-5p, hsa-miR-3160-3p, hsa-miR-2467-3p, hsa-miR-4716-5p, hsa-miR-1304-5p, hsa-miR-6511a-5p, hsa-miR-6780a-5p,
hsa-miR-6516-5p, hsa-miR-4735-5p, hsa-miR-4794, hsa-miR-4537, hsa-miR-6747-3p, hsa-miR-186-3p, hsa-miR-5682, hsa-miR-501-3p, hsa-miR-4487, hsa-miR-6511b-5p, hsa-miR-548j-3p, hsa-miR-1200, hsa-miR-4443, hsa-miR-4661-5p, hsa-miR-4324, hsa-miR-767-5p, hsa-miR-29c-3p, hsa-miR-3170, hsa-miR-6086, hsa-miR-6855-5p, hsa-miR-6890-3p, hsa-miR-1273h-5p, hsa-miR-593-5p, hsa-miR-590-3p, hsa-miR-1304-3p,
hsa-miR-6765-5p, hsa-miR-29b-3p, hsa-miR-3934-5p, hsa-miR-6790-3p, hsa-miR-183-5p, hsa-miR-6848-3p, hsa-miR-7106-5p, hsa-miR-1247-3p, hsa-miR-764, hsa-miR-1827, hsa-miR-4775, hsa-miR-3197, hsa-miR-203b-3p, hsa-miR-6843-3p, hsa-miR-6883-5p, hsa-miR-1268a, hsa-miR-6785-5p, hsa-miR-3646, hsa-miR-6871-3p, hsa-miR-4680-5p, hsa-miR-2276-3p, hsa-miR-7158-3p, hsa-miR-1281, hsa-miR-8055, hsa-miR-302f,
hsa-miR-6799-5p, hsa-miR-544b, hsa-miR-4284, hsa-miR-6827-3p, hsa-miR-6758-5p, hsa-miR-1307-3p, hsa-miR-490-3p, hsa-miR-6732-3p, hsa-miR-1972, hsa-miR-6869-5p, hsa-miR-3689b-3p, hsa-miR-2116-3p, hsa-miR-1268b, hsa-miR-3192-5p, hsa-miR-6499-3p, hsa-miR-1910-3p, hsa-miR-548aj-3p, hsa-miR-6821-3p

microRNA set: muscle system process (GO:0003012)
